Disease: small cell carcinoma
Species: Drosophila melanogaster
Database: Alliance of Genome Resources disease annotations
Description: A carcinoma that is an undifferentiated neoplasm composed of primitive-appearing cells.
Identifier: DOID:0050685
Synonyms: oat cell carcinoma; oat cell carcinomas; SCCL; SCLC; SCLC1; small cell carcinomas
Parent terms: is a carcinoma
Child terms with annotated genes: lung small cell carcinoma (43)
Evidence codes: IEA electronic annotation

Associated genes (12):
- mAChR-A (muscarinic Acetylcholine Receptor, A-type): marker via orthology, IEA based on CHRM3 (Hsa)
- Idgf5 (Imaginal disc growth factor 5): marker via orthology, IEA based on CHI3L1 (Hsa)
- Cht7 (Chitinase 7): marker via orthology, IEA based on CHI3L1 (Hsa)
- Idgf6 (Imaginal disc growth factor 6): marker via orthology, IEA based on CHI3L1 (Hsa)
- Cht10 (Chitinase 10): marker via orthology, IEA based on CHI3L1 (Hsa)
- Idgf3 (Imaginal disc growth factor 3): marker via orthology, IEA based on CHI3L1 (Hsa)
- shf (shifted): marker via orthology, IEA based on WIF1 (Hsa)
- Idgf4 (Imaginal disc growth factor 4): marker via orthology, IEA based on CHI3L1 (Hsa)
- Cht9 (Chitinase 9): marker via orthology, IEA based on CHI3L1 (Hsa)
- Idgf1 (Imaginal disc growth factor 1): marker via orthology, IEA based on CHI3L1 (Hsa)
- Rbf2 (Retinoblastoma-family protein 2): implicated via orthology, IEA based on RB1 (Hsa)
- Idgf2 (Imaginal disc growth factor 2): marker via orthology, IEA based on CHI3L1 (Hsa)

Further genes annotated to more specific terms (43):
- Axn (Axin)
- babo (baboon)
- CG7560 (uncharacterized protein)
- CycD (Cyclin D)
- Cyp12a4 (Cytochrome P450 12a4)
- Cyp12a5 (Cytochrome P450 12a5)
- Cyp12b2 (Cytochrome P450 12b2)
- Cyp12c1 (Cytochrome P450 12c1)
- Cyp12d1-d (Cytochrome P450 12d1 distal)
- Cyp12d1-p (Cytochrome P450 12d1 proximal)
- Cyp12e1 (Cytochrome P450 12e1)
- Cyp301a1 (Cytochrome P450 301a1)
- Cyp49a1 (Cytochrome P450 49a1)
- dap (dacapo)
- E2f1 (E2F transcription factor 1)
- eEF2 (eukaryotic translation elongation factor 2)
- Fak (Focal adhesion kinase)
- fkh (fork head)
- glob1 (globin 1)
- Hsc70-1 (Heat shock protein 70 cognate 1)
- kug (kugelei)
- LanA (Laminin A)
- LanB2 (Laminin B2)
- Max (Max)
- mTor (mechanistic Target of rapamycin)
- mys (myospheroid)
- nAChRalpha1 (nicotinic Acetylcholine Receptor alpha1)
- nAChRalpha3 (nicotinic Acetylcholine Receptor alpha3)
- nAChRalpha4 (nicotinic Acetylcholine Receptor alpha4)
- nAChRbeta1 (nicotinic Acetylcholine Receptor beta1)
- nAChRbeta2 (nicotinic Acetylcholine Receptor beta2)
- p53 (p53)
- Pi3K21B (Pi3K21B)
- polybromo (polybromo)
- Pvr (PDGF- and VEGF-receptor related)
- Ranbp21 (Ranbp21)
- rictor (rapamycin-insensitive companion of Tor)
- Skp2 (S-phase kinase-associated protein 2)
- tefu (telomere fusion)
- TrpA1 (Transient receptor potential cation channel A1)
- trr (trithorax-related)
- Utx (Utx histone demethylase)
- XNP (XNP)
